# ZMYM2

Organism: Homo sapiens
Source: Harmonizome dataset Pathway Commons Protein-Protein Interactions
Set type: interacting protein
Association: protein-protein associations from low-throughput or high-throughput protein-protein interaction data
Measurement: association by data aggregation

zinc finger, MYM-type 2. The protein encoded by this gene is a zinc finger protein that may act as a transcription factor. The encoded protein may be part of a BHC histone deacetylase complex. Translocation of this gene with the fibroblast growth factor receptor-1 gene (FGFR1) results in a fusion gene, which may be a cause of stem cell leukemia lymphoma syndrome (SCLL). Several transcript variants encoding the same protein have been found for this gene. [provided by RefSeq, Jul 2010] (NCBI Entrez Gene Database, 7750)

Genes (451):
ABI1, ABI2, ACADM, ACIN1, ACTL6A, ADH5, ADNP, AGGF1, AGPS, AIFM1, AKAP8, AKAP8L, AKT1, AKT2, AKT3, AMBRA1, APPL1, ARB2A, ARID4A, ARID4B, ARID5B, ATAD2, ATG2B, ATP2A3, AXL,
B2M, BAG2, BAIAP2, BAZ1B, BBX, BCL11A, BCL11B, BCLAF1, BDH1, BEND3, BRK1, BRMS1, BRMS1L, BTC, BTK, CAD, CALU, CCT3, CCT4, CD19, CD247, CD28, CD3G, CD80, CD86,
CDC37, CDK2AP1, CDK2AP2, CDYL, CEBPE, CEBPZ, CHD3, CHD4, CIZ1, CLPB, CPT1A, CREB1, CREB3L2, CSNK2A1, CSNK2B, CTBP1, CTCF, CTTNBP2NL, CYFIP2, DCAF7, DDX20, DDX27, DEFA1, DICER1, DKC1,
DNAJA1, DNAJA2, DNAJA3, DNAJB11, DNAJB2, DNAJB6, DNTTIP1, DNTTIP2, DYNC1H1, DYNC1I2, DYNC1LI1, DYNC1LI2, DYNC2I1, DYNC2I2, DYNLL1, DYNLL2, DYNLRB1, EBNA1BP2, EED, EGF, EGFR, EHMT1, EHMT2, ELAVL1, EML3,
EMSY, ERBB2, ERBB3, ERBB4, EREG, ERLIN2, ESD, ETV5, FBXO30, FBXO38, FCGR1A, FCGR2A, FCGR3A, FGF1, FGF10, FGF16, FGF17, FGF18, FGF19, FGF2, FGF20, FGF22, FGF23, FGF3, FGF4,
FGF5, FGF6, FGF7, FGF8, FGF9, FGFR1, FGFR2, FGFR3, FGFR4, FRS2, FUS, FYN, GAB1, GAB2, GATAD1, GATAD2A, GATAD2B, GCFC2, GCN1, GEMIN2, GEMIN4, GLCCI1, GNB1, GNB2, GNB3,
GNB4, GNB5, GNG10, GNG11, GNG12, GNG13, GNG2, GNG3, GNG4, GNG5, GNG7, GNG8, GNGT1, GNGT2, GPHN, GRAP2, GRB2, GSE1, GTF2I, H1-10, H3C2, HBEGF, HDAC1, HDAC11, HDAC2,
HDIP1, HEATR1, HHIP, HJURP, HLA-E, HMG20A, HMG20B, HMMR, HNRNPA2B1, HNRNPH3, HSD17B12, HSP90AA1, HSPA4, HTR4, HUWE1, IDH2, IFFO2, IGF2BP3, IGHG1, IGHG2, IGHG3, IGHG4, IGKC, IGKV1-5, IGKV4-1,
IGLC1, IGLC2, IGLC3, IGLC6, IK, IKZF1, IKZF2, ING1, ING2, IPO5, IRS1, IRS2, ITK, KANK1, KANK2, KDM1A, KDM5A, KDR, KIT, KITLG, KL, KLB, KLRC2, KLRD1, KLRK1,
KNSTRN, KPNA1, KPNA3, KPNA4, KPNA6, LAT, LAT2, LCK, LCP2, LTF, MAIP1, MASTL, MBD2, MBD3, MCCC2, MDN1, MIDEAS, MIER1, MIER2, MIER3, MLF2, MOB4, MORC3, MPO, MSH6,
MTA1, MTA2, MTA3, MTPAP, MYCBP2, NARS1, NCKAP1, NDUFA10, NEK9, NOP2, NOP56, NR2E1, NRG1, NRG2, NRG3, NRG4, NUP133, NUP153, NUP85, NUP93, NUP98, OBI1, PAXBP1, PDCD10, PDCD11,
PDGFA, PDGFB, PDGFRA, PDGFRB, PDPK1, PES1, PFDN2, PFDN5, PFDN6, PHF12, PHF21A, PHIP, PIGR, PIK3AP1, PIK3CA, PIK3CB, PIK3CD, PIK3CG, PIK3R1, PIK3R2, PIK3R3, PIK3R5, PIK3R6, PIP, PIP5K1A,
PIP5K1B, PIP5K1C, PLCG1, PLCG2, PML, PNN, POLR2A, POLR2B, PPAN, PPP2CA, PPP2CB, PPP2R1A, PPP6R1, PPP6R3, PRKAR2A, PRKDC, PRPF6, PTBP1, PTPN11, PWWP2A, RAC1, RAD18, RB1, RBBP4, RBBP7,
RBM12B-AS1, RBM14, RBM22, RBM28, RBM34, RCN1, RCN2, RCOR1, RCOR2, RCOR3, RERE, RHOA, RIF1, RREB1, RRP12, RUNX1, SACK1D, SAP130, SAP30, SAP30L, SEC16A, SF3A1, SF3B2, SFPQ, SH2D2A,
SHC1, SIN3A, SIN3B, SINHCAF, SKIL, SKP1, SLC25A42, SMAD3, SMAD4, SMC1A, SMC3, SMC4, SMN2, SNIP1, SNRNP70, SNW1, SON, SOS1, SOX2, SPAG5, SRC, SREBF2, SRRM2, STAG1, STAT5A,
STAT5B, STK25, STRIP1, STRN, STRN3, STRN4, SUDS3, SUGT1, SUMO1, SUMO2, SYK, SYNE2, TBL1XR1, TEC, TFIP11, THRAP3, TLK1, TLK2, TNRC18, TP53BP1, TRAT1, TREM2, TRERF1, TRMT61A, TRPS1,
TTC27, TTF2, TUBA1B, TUBB1, TXK, TXNDC5, TYROBP, UBC, UBE2A, UBE2B, UBE2I, UBR5, UBTF, USP15, UTP14A, UTP18, UTP4, UTP6, VAV1, VAV2, VAV3, VBP1, VEGFA, WASF1, WASF2,
WASF3, WDR33, WDR36, WDR5, WDR74, WIZ, WRNIP1, XAB2, YBX2, YBX3, YLPM1, ZBTB2, ZBTB3, ZFR, ZMYM3, ZMYM4, ZMYND8, ZNF217, ZNF326, ZNF512B, ZNF516, ZNF521, ZNF592, ZNF609, ZNF687,
ZNF827

Link: http://www.ncbi.nlm.nih.gov/gene/7750
